Organism: Homo sapiens
Source: Harmonizome dataset Reactome Pathways 2024
Set type: pathway
Association: protein-pathway associations from curated pathways
Measurement: association by literature curation

Genes (15):
- AMER1 (APC membrane recruitment protein 1)
- APC (APC regulator of Wnt signaling pathway)
- AXIN1 (axin 1)
- CSNK1A1 (casein kinase 1 alpha 1)
- CTNNB1 (catenin beta 1)
- GSK3B (glycogen synthase kinase 3 beta)
- PPP2CA (protein phosphatase 2 catalytic subunit alpha)
- PPP2CB (protein phosphatase 2 catalytic subunit beta)
- PPP2R1A (protein phosphatase 2 scaffold subunit Aalpha)
- PPP2R1B (protein phosphatase 2 scaffold subunit Abeta)
- PPP2R5A (protein phosphatase 2 regulatory subunit B'alpha)
- PPP2R5B (protein phosphatase 2 regulatory subunit B'beta)
- PPP2R5C (protein phosphatase 2 regulatory subunit B'gamma)
- PPP2R5D (protein phosphatase 2 regulatory subunit B'delta)
- PPP2R5E (protein phosphatase 2 regulatory subunit B'epsilon)

Gene list: Signaling by CTNNB1 phospho-site mutants
Link: https://reactome.org/PathwayBrowser/#/R-HSA-4839743
